Organism: Homo sapiens
Source: Harmonizome dataset Pathway Commons Protein-Protein Interactions
Set type: interacting protein
Association: protein-protein associations from low-throughput or high-throughput protein-protein interaction data
Measurement: association by data aggregation

Genes (822):
M6PR, HSPA6, CYB5B, NUP205, TUBB, AP3S1, EIF4A1, TRAPPC3, SEPTIN7, HIP1, AP2M1, TIMM10, RAB1B, TUBB4B, VPS37B, EXOC3, RALA, ARL2, NEK6, CYB5R3, RAB5A, KLC2, IST1, TRAPPC5, ATP6AP1,
MAD2L1, TJP2, SCAMP2, CHP1, VPS45, GPRC5A, PRKDC, MAPKAPK2, KNTC1, FGD4, ERBIN, PIK3R1, RB1, KRTCAP2, TBC1D17, OSBPL3, NDUFAF3, ATP5PO, YWHAB, HNRNPDL, SNX7, SEL1L, GOLT1B, SMC4, NDUFS7,
SNX1, GIGYF1, CISD2, TGFBRAP1, CALM1, TRIM28, SH3GLB2, RHOA, HAX1, DHRS7B, PLOD1, SNX14, PRKAR2A, COLGALT1, PPP2R1A, A2M, GTF3C3, PHLDA2, YWHAE, SCAMP3, AP3B1, ITPK1, ATG3, MAP1S, SCYL1,
PRKAG1, NEU1, TSG101, SERPINA1, ACP2, RHOF, PCBP1, ITGA5, AIFM1, UBE2C, IRAK1, NF1, DPM1, L1CAM, MON2, LYPLAL1, COL5A1, RABL2A, FKBP8, MARCKS, BNIP1, SMC3, C1QBP, VAPB, GTF3C5,
TMED10, SNX13, GNB3, STOML2, PPP2R1B, ARHGEF1, CCT2, GBA1, BTN2A1, KLC1, DNAJA4, DHCR7, RAB25, LEMD3, AP2A2, RPL23, RPL4, GALC, C3, EIF2S1, TAP1, CDK11A, CPT2, GOSR2, STARD7,
PGRMC2, COG3, WLS, TLN1, SRSF2, AGK, RAB20, PLEKHF2, VPS25, WASHC4, CLPTM1, STK39, NSF, STX18, BLOC1S4, EGFR, RAB18, RAB3GAP2, TBC1D1, KIF5B, TAP2, CCDC85C, CD109, TOMM22, URGCP,
CTSD, RUFY1, ATP6V1D, SNRPF, ACTB, ATP5PB, IGF2R, NDUFAF4, PICK1, CSNK1D, DYNC1LI2, RPL29, UQCRC2, ZNG1F, GOSR1, PTPN9, NDUFA13, GOLPH3L, GRTP1, CHCHD3, PHB1, MAIP1, ATP1A1, ATP5MG, NKIRAS2,
PIK3R4, EXOC8, MMS19, ZW10, TMEM205, ATP1B3, SNX3, SLC25A13, TSPEAR, ANXA9, PGRMC1, TXNDC15, STOM, RAP1GDS1, CLU, SPTLC1, PSMD2, SCO2, SNX17, GID8, ATP6V1C2, FANCD2, CHMP6, RPL17, AP3M1,
HADHB, SLC25A18, SETD3, HNRNPK, LGALS3BP, RFT1, LAMP2, PODXL2, STX4, STAT1, RUVBL1, GDI2, HACD3, ACSF2, RHOT2, RAB43, TUBB2A, MOB1B, TTI1, SLC25A3, STT3B, VAC14, RAB10, TTC19, SIGMAR1,
VPS51, EPHB2, STX5, REPS1, LSG1, BLOC1S2, NPC1, ANXA6, XPO7, SGK3, PSMD6, USO1, RPS14, OSBP, NDUFA5, RHOG, SSR3, BZW1, SMAD4, TNFAIP8, GBF1, LRBA, CD44, KHDRBS1, SLC25A10,
FERMT1, SYNJ2BP, ATP5F1A, COPZ1, PHB2, BLOC1S1, STXBP3, DYNC1LI1, VPS37C, NAGLU, FAM162A, DGKQ, TIMM23, EXOC5, BSG, VPS28, ARAP3, TMEM109, ARAF, FANCI, SNAP23, VPS16, HYOU1, VAT1, LAMP1,
PPP1CA, NDUFS3, TMED2, SMC1A, TAGLN2, DNASE2, RAB1A, BAIAP2, UBC, ATP5MK, EHD4, GOPC, PDS5A, ESYT2, RPL3, PLA2G15, TNS2, OSBPL8, COPE, ECE1, AUP1, IARS1, P4HTM, UNC93B1, PTK2B,
AP2A1, CLPB, SCFD2, LAMA5, ATP6V1E1, RAB2A, TSC1, PITPNM1, P4HA1, CLASP2, SNX15, STX17, HM13, RIN1, RPL5, ATP5F1D, RBBP4, DAD1, CUX1, SHD, RPS3A, TNPO2, STT3A, LYN, DPP7,
ERO1A, RSU1, ATP6V1A, DTNBP1, COPB1, RPL27, PTPN1, ABI1, APMAP, HSD17B12, XPO4, MAPK14, ZWILCH, FKBP10, DYNC1I2, MYO6, SH2D3A, CSNK2A2, STEAP3, ITGB1, CDC42BPB, CASK, RAB21, NEK9, ATP6V0C,
HSPBP1, RPL23A, RMND1, RPN1, ERGIC1, ARHGAP17, DNM1L, ELOB, MAN2B1, ARL15, EPB41L2, ITGAV, DOCK5, RAB6A, ECPAS, RANBP9, ZFPL1, MOSPD2, NAPA, VPS33B, NUP210, DUSP3, CLN5, IRF9, STAT2,
RPL19, KLC4, CTSA, SPC25, SGSH, OXSR1, NOMO1, PPP6C, ARHGEF10L, TUBB3, SH3BP1, SYNGR1, VDAC1, CALR, CANX, COX17, RPL7, TMX3, RAB5C, LAMC1, TIMM50, COX4I1, FOLR1, ARHGAP18, RPS6KA5,
VPS39, SNAPIN, SSR1, STAT5B, TREML2, RANGAP1, SNX4, PDCD4, VPS52, NCSTN, XPO1, STAT3, FLII, ARHGEF2, PHGDH, SLC30A9, SEPTIN9, VTA1, EEF1B2, NRAS, SLC25A4, SERBP1, GSK3B, TMED1, PIGR,
CD276, ARF6, RPL22, NDUFA8, MCM2, ECSIT, DYNLRB1, KPNA2, EMD, USP7, SCARB1, HOOK1, TECR, TUBGCP2, NUCLEOLIN, STUB1, SNAP29, GCN1, ABR, EXOC4, PNKD, SRPRB, NAPG, MAP2K2, CCDC47,
SCAMP1, PLA2G4A, DNAJC11, TPP1, AFG3L2, CDC23, WDFY3, CLPX, GOLGA7, RPL35, ERBB3, ERLIN2, EPRS1, SKP1, ILK, SH3GL2, HTT, VPS11, HSP90AB1, CHEK1, RBX1, ACOT8, PLXNB2, RAB14, TAOK3,
TUBB6, LNPEP, TARS2, ATP6V1B2, NOMO3, CIB1, CRTAP, TM9SF2, SV2A, RAB13, PTP4A1, RRAS, PTRH2, HAUS3, EHD1, SLC25A6, PIGT, RIC8A, ST13, WASH2P, TRAPPC4, TNK1, PABPC1, SEPTIN8, EXOC6,
RPL13, SDF4, STX3, NRF1, TNPO3, VPS33A, CCT5, CHCHD6, RPL26, VPS26A, RAB9A, DYNLL1, IMMT, BTD, SEC31A, YWHAZ, SEC61B, ADGRE5, AP2B1, CD36, USP9X, PPP2R5C, PARP1, PRKAA1, SELENBP1,
SUMF1, RPL15, PTK2, PIGS, VPS35, CDC42BPG, SNX5, PPP2R2A, SSR4, GUSB, NEDD1, ELMO3, ACAP2, RANBP1, GOLIM4, BIN1, PTPN6, YBX1, SIAE, CLPP, ARFRP1, SACM1L, RAB8A, XRCC5, AP1S1,
MVB12A, COPB2, SLC37A4, ROCK1, ALG1, HSP90AA1, EXOC1, SEPTIN2, SEPTIN11, SNX12, GLMP, LMAN2, SDHA, DOP1B, PLOD3, ATP5PF, RPS28, MTOR, NHERF1, PDZD8, TBC1D10B, ARHGEF26, EXOC7, GAPVD1, SFT2D2,
RPL21, IRS4, OSBPL11, GAA, ARHGAP1, ARL6IP1, ATP6V1H, MAP2K3, YKT6, PACSIN2, HGS, VIM, AURKB, CKAP5, YIF1A, EPHX1, ARHGAP8, HOOK2, DOCK1, EPB41L5, CDIPT, ADNP, STX7, GM2A, RAP2B,
KPNB1, DHRS7, SNX27, TPBG, PLIN3, SLC25A1, ATXN10, SYK, RAB7A, ALYREF, HLA-B, SCAMP4, COG5, STAM, UQCRC1, SH3GLB1, PPT1, USE1, RPS6KA4, BAX, ARFGEF2, RPS6KA3, CDC42, TELO2, ABHD12,
FIG4, PHLDA3, COG4, VPS29, RUVBL2, ATR, VDAC2, MAPK13, SUN2, ZMPSTE24, RPS4X, SFXN1, TBC1D9B, DIAPH1, ANAPC7, DNAJA2, ATP5MF, POLDIP2, RPSA, VASP, NIBAN2, TM9SF1, TFRC, HIP1R, DCTN2,
SLC25A11, GNS, HSPA13, TOMM70, CDK1, ANKFY1, SNX9, WDFY1, APPL2, SLC16A1, RPLP1, PDS5B, NCAPG, RPN2, ARFGEF1, ATP5PD, LANCL1, FGD3, FNBP1L, DNAJC7, TBC1D15, NF2, SCARB2, SLC1A5, CAB39,
RPS27, TUBB4A, SEPTIN10, ASPH, POLR2H, TBC1D4, MARS1, RAB5B, RAB35, LETM1, TAOK1, GNA11, PMF1, RAP1A, MLLT11, PPP2CB, SMAD2, EEF2, ARCN1, MAPK8, PCBP2, PSEN1, KIF11, FBN1, VAMP3,
NAP1L1, ASAH1, XPOT, SEC61G, PPM1B, RHOT1, JAK1, LIN7C, RCN2, NUDC, XPO5, GADD45GIP1, NCEH1, P3H1, CDC42SE2, POFUT4, MAP2K4, LRPPRC, ITGA3, STAT5A, ARL5A, UFL1, FAM186B, VAPA, SLC25A5,
STXBP2, EMC1, ERGIC2, RPL8, PCTP, LMAN1, RPLP2, TXN, IMPDH2, HNRNPD, PITPNA, STIP1, HADHA, CPLX1, RINT1, NDUFV2, SLC25A12, PSAP, ATP5F1C, RRAS2, MAPK3, CDK5, RPS6, EXOC2, WASHC5,
PLOD2, GTPBP1, EYS, SNX8, CLCN7, RAD23A, SEC61A1, CCT7, MTA2, ATP2A2, PLEKHA1, AP3D1, RPL12, SNTB2, MAPK1, RAB11A, COX6C, RALB, RHEB, NAAA, FKBP9, TMX1, PGAM5, ADRM1, NIPSNAP1,
CLTA, DNAJA1, SNX2, SNF8, HEXA, RAC1, VPS18, PLEK2, ARL8B, HAUS1, RPL18, COXFA4, SLC3A2, CEPT1, SEC22B, RPL6, STX12, CCDC124, BAG2, MYOF, BCAP31, RPL36, VPS36, EEF1G, HNRNPM,
LAMTOR3, GNAQ, STAT6, GOLPH3, ATXN2L, SNX6, EXPH5, PRKAB1, MLF2, STK38, PCNA, TTC1, ELOC, TMEM33, DSG1, RPS6KA1, ARL8A, VRK1, CSE1L, MVP, TXLNA, COX5A

Set: PCYOX1
prenylcysteine oxidase 1. Prenylcysteine is released during the degradation of prenylated proteins. PCYOX1 catalyzes the degradation of prenylcysteine to yield free cysteines and a hydrophobic isoprenoid product (Tschantz et al., 1999 [PubMed 10585463]).[supplied by OMIM, Mar 2008] (NCBI Entrez Gene Database, 51449)
Link: http://www.ncbi.nlm.nih.gov/gene/51449
